Disease: neurodevelopmental disorder with involuntary movements
Species: Xenopus laevis
Database: Alliance of Genome Resources disease annotations
Description: A movement disease characterized by delayed psychomotor development and infantile or childhood onset of hyperkinetic involuntary movements, including chorea and athetosis that has material basis in heterozygous mutation of the GNAO1 gene on chromosome 16q13.
Identifier: DOID:0112276
Synonyms: NEDIM
Parent terms: is a autosomal dominant disease; is a movement disease; is a Neurodevelopmental Disorders
Evidence codes: IEA electronic annotation

Associated genes (2):
- gnao1.L (G protein subunit alpha o1 L homeolog): implicated via orthology, IEA based on GNAO1 (Hsa)
- gnao1.S (G protein subunit alpha o1 S homeolog): implicated via orthology, IEA based on GNAO1 (Hsa)
